Organism: Caenorhabditis elegans
Source: Alliance of Genome Resources disease annotations
Evidence codes: IEA electronic annotation

Associated genes (1):
- vps-13A (Vacuolar protein sorting-associated protein 13): implicated via orthology, IEA based on VPS13 (Sce)

Disease: Cohen syndrome
A syndrome characterized by facial dysmorphism, microcephaly, truncal obesity, impaired intellectual development, progressive retinopathy, and intermittent congenital neutropenia that has material basis in homozygous or compound heterozygous mutation in the VPS13B gene on chromosome 8q22.2.
Identifier: DOID:0111590
Synonyms: CHS1; COH; COH1; hypotonia, obesity, and prominent incisors; Norio syndrome; obesity-hypotonia syndrome
Parent terms: is a autosomal recessive disease; is a intellectual disability; is a microcephaly; is a myopia; is a syndrome; is a Muscle Hypotonia; is a Developmental Disabilities; is a obesity
